# Distal Renal Tubular Acidosis 4 with Hemolytic Anemia

Organism: Homo sapiens
Source: Rat Genome Database disease ontology annotations
Evidence codes: EXP inferred from experiment; IAGP association of genotype and phenotype

Genes annotated directly (2):
- WDR72 (WD repeat domain 72): IAGP from ClinVar PMID:30028003
- SLC4A1 (solute carrier family 4 member 1 (Diego blood group)): EXP from CTD; IAGP from ClinVar; IAGP from OMIM; 7 more

Identifier: DOID:9007818
Synonyms: DRTA4
Parent terms: is a hemolytic anemia; is a Distal Renal Tubular Acidosis
